# axonemal microtubule depolymerization

Organism: Sus scrofa
Source: Gene Ontology annotations
Aspect: biological process
Evidence codes: IEA electronic annotation

The removal of tubulin heterodimers from one or both ends of an axonemal microtubule. An axonemal microtubule is a microtubule in the axoneme of a cilium or flagellum; an axoneme contains nine modified doublet microtubules surrounding a pair of single microtubules.

Genes annotated directly (1):
- KIF19 (kinesin family member 19): involved in, IEA

Identifier: GO:0060404
Parent terms: is a cytoplasmic microtubule depolymerization; is a cilium disassembly
